H3K79me2_osteoblast_hg19_1 (part 1 of 2)
Homo sapiens, Harmonizome dataset ENCODE Histone Modification Site Profiles

Set type: histone modification site profile
Association: gene-histone modification site profile associations by modification of histone near gene in cell line
Measurement: histone DNA-binding by ChIP-seq

Genes (3244):
EXOSC10, RENBP, MIR4305, SNX21, BRCA2, SNORD88C, PMS2P4, SNORD117, SLC26A11, TMEM141, CAPNS1, SNORD45A, POP4, ZNF415, PLP2, IDH3G, NECTIN1, TXNRD3, PXMP4, RETSAT, LINC02915, SNORD25, SNORD4B, TAF6L, IQGAP3,
AARS2, AUNIP, NSUN5P2, IQCB1, PREB, CARD6, ARSA, USE1, LAMA3, PMVK, CXorf58, RSPH3, CCDC169-SOHLH2, SLC35E2B, TSPAN6, SNORD33, JUNB, BLOC1S3, QNG1, LOC285074, MAGOHB, SPAG8, MAMDC4, SNORD96A, GGH,
FRA10AC1, SNORA19, MIR99A, METRN, RPS23, ZFP3, NABP2, SNORA36A, WASHC2C, WDR83, PODNL1, LIAT1, POLR2J3, RTL8C, HSPA4L, BRMS1, MIR4519, MRM3, MIR3190, BBS7, ATP5MGL, TMEM18, ZNRF2P1, IFT70A, NGDN,
SCARNA6, GID4, EIF1B, SNORD75, HASPIN, POLR2G, PCYT2, PKN3, IRX2-DT, N4BP2L1, GCC2, SEC61B, DDA1, RXFP4, TRAPPC2B, ZNF345, H4C16, RPPH1, SNORD105, SNORA71E, PDPR, SNORA60, FAM218A, KLF11, ZNF688,
E2F6, UROD, DTWD2, ZNF268, GIGYF1, SCARNA16, CDC6, MIR561, IGSF8, RMI2, LOC729506, DOLK, ZIK1, TUSC1, KCTD4, PIERCE1, UBIAD1, BECN1, LINC02875, BAX, FABP3, SNORA78, PARP3, LOC641367, ENO2,
TIMM22, LOC646471, PRTFDC1, MMAB, CHST10, DDI2, POU2F2, KDM8, CCDC59, SPAG5, CCDC122, CLPTM1L, LIN52, TSEN54, TBL3, ITGB3BP, PACS2, SNORD87, ARV1, CCNDBP1, H1-10, ZNF300, SF3B5, MIR4667, CHKB-CPT1B,
PSME3, PHETA1, MRPL45P2, ZNF215, TSFM, PRMT6, SLC16A13, ARRB1, TRPT1, CTH, ZNF174, DEPP1, EVI5L, EGR3, PPP1R13B, ATP5F1D, MIR4730, RGS2, SLC67A2, B3GALNT1, POLR2I, CIP2A, RETREG2, LOC439994, SNORD59A,
FBXL2, TYW1, PPP1R3F, RAB4B, DNMT3B, RAD51C, MIR335, UBTF, TIMELESS, PPCS, EFCAB6, ZNF792, IRX5, ALG8, BSCL2, NT5C3B, SLC43A2, GNG3, PSG5, DYNC2LI1, SETMAR, SPATA20, PCK2, PHF7, SNORD65,
AGBL3, PARP16, NTHL1, COQ3, TMEM50B, SLC39A3, HMGN2, FAM3A, TRUB2, NGLY1, CD248, PUS1, MRPL17, UQCR10, SAMD9L, MIR3191, WDR81, NOP56, ZNF324B, ALG2, ZNF584, SNORD45C, PHETA2, VEGFB, ISOC2,
ZCCHC3, PROCR, FBN2, MIR4315-1, PEX7, ZNF684, TRIM65, TMEM42, ZNF214, H3C6, CROT, MTERF3, EXOSC6, TOMM6, LOC339803, DCPS, CCDC57, METTL2A, GLT8D2, KLHL17, OPA3, TOM1L1, ICMT, LOC284023, DDAH2,
ZNF189, GNAS, ZNF814, MIIP, SIRT7, PINK1, ZNF677, CCDC22, PCOLCE, GLA, METTL1, ANKRD26, UBE2Q2P1, EPSTI1, TCTN2, RNF103-CHMP3, ZNF619, DEMA1, FBF1, RNASEH2A, LMLN, ARMH1, IL6, MRPL27, BCCIP,
CYB5R1, POLR2A, TCP11L2, PRPF38A, CC2D2B, HLA-E, DNAJB2, SNAI2, MIR130B, SHISAL1, LOC645513, AP4E1, NUDT16, ANKRD36BP1, SNTA1, ZBTB8A, ZNF229, RPL37A, ZNF74, RPL35, DMAC2L, AGPAT1, MIR4458, NDUFA11, TJP2,
ADCY4, MIR762, SNORA63, CPNE2, KICS2, SHKBP1, NOC4L, SNORD1B, ZNF691, SNRNP40, CHCHD7, ALG14, CWC15, DPY30, MTOR, DNAJC18, ZNF544, ZNF429, STAG3L2, EAPP, ZBTB3, RPS11, HINT2, AMN1, ZNF593,
MIR629, CEP135, C5orf34, RACK1, PEMT, FCHO2, DPM3, ECHS1, POLD1, SUMF1, ASMTL-AS1, LY6S-AS1, CPOX, DZIP3, RAB3IL1, SYF2, SLU7, ZNF695, ALKBH8, LOC100507373, TRAPPC1, RABIF, RRP12, MSTO2P, THAP5,
KCTD17, MIR199A1, MYL12B, CHEK1, ATP9A, FAM216A, SNORD95, INPP5K, VAMP2, TRMT112, MPV17L2, SERPINB1, STBD1, MRPL46, MPI, MPPE1, ZNF808, ODAD3, RFC2, PRDX5, DUSP19, CC2D2A, SCRN2, CASKIN2, RPS12,
LZTR1, GLMP, MIR3714, LAMTOR2, CACTIN, L2HGDH, ERLIN2, NSDHL, PSME3IP1, LOC100294362, RPL10A, TRPV2, TRAIP, KRABD3, TBC1D10A, LOC339874, WWOX, FAM117A, GSTM3, TOPORS, TMED11P, CEP19, MIR4754, ATP5F1E, FANCA,
CIART, ZNF302, PPRC1, DANCR, CBY3, AFG1L, FBXL19, SLC25A42, IRAK1BP1, CXCL3, MUTYH, NSMF, MTX1, TIMM29, CABYR, KMT5C, THAP10, IRF2BPL, GFER, TRAPPC2L, LOC100134868, ZNF554, PFKFB4, HAUS1, PTGIR,
SNORA68, STEAP1, IFI30, TCEAL8, SNORA44, CFAP52, LOC100507091, ORC1, SKA3, PLPP4, IFT81, EXOC7, SNORD26, HSD52, BLOC1S5-TXNDC5, NXNL2, AGGF1, INTS3, LYSET, C11ORF48, KDM2B, SLC2A6, YJU2B, ZNF610, COX7C,
RASL11A, MIR550B1, ARMCX1, PRR14, THOC3, CCN4, GALK1, ZNF492, REX1BD, SNORD50A, MVB12A, GSTK1, ZNF408, DDX27, TMEM79, NHP2, MICOS13, LINC00852, PIGX, KAZN, TUBG2, ZNF276, RAB36, ZDHHC2, UNC50,
CYB561A3, MRGBP, ZNF821, SHISA5, MAP3K13, METTL27, EIF4EBP3, EID2, KARS1, ZBTB18, PPP1R7, GET3, CFAP20DC, SLC43A3, GPX7, PCYOX1L, DKKL1, FBXO43, CAMKK1, GUSBP11, ARAP3, ACTR5, GPHRB, ANKRD24, JOSD2,
DDX21, SPATA25, C9orf43, TIMM17A, NOP16, ZNF486, PLCD4, URGCP, PIM1, TRMT2B, NCOA2, MOGS, S100A6, YIPF1, ABTB1, PRXL2A, MTRNR2L3, IQCK, WDR77, NLRX1, ISM1, SNORA23, PEX3, DDB2, TOMM40L,
IRAK2, EXTL1, SLC9A8, RABEP2, PRDX2, LINC02908, MIR199A2, SNHG11, ESPL1, BRI3, TEKT4P2, MAPDA, SERPINE1, LCA5L, ZNF614, C6orf132, ZNF500, RPL4, IRF3, PHYH, PECR, TIMM10B, LIN37, ZNF280B, TFPT,
METTL18, MIR26B, SNORD50B, SPHK2, MSTO1, RPS25, WDR93, IKBKE, ZNF37A, OGFOD3, GPN3, RNF26, OTUB1, TP53INP2, ZNF37BP, IER5L, TIMM44, PSMG3, CNPY2, CFAP61, NOTCH3, ACBD4, ZNF221, CEP41, ATP1A1-AS1,
TRAPPC4, BORCS8-MEF2B, SNHG12, DELE1, DHDDS, GINS4, OARD1, NBR2, ERCC4, DMAC1, SUPT7L, POP7, PEX16, NUP107, DOT1L, H1-2, ALKBH4, THAP8, DHRS4, CCDC124, LPCAT3, SNORD2, TEX9, MED23, SHMT2,
PNPLA3, EDEM2, ANAPC1, CIMIP6, TMEM43, SPATA7, TIGD2, DYRK1B, IFI27L2, GEN1, H4C8, ACTB, SCAI, DRP2, TP53, F2RL2, ADHFE1, PPWD1, WDR91, ANKZF1, TIPIN, CCDC134, RFNG, ZNF319, ENOX2,
FOS, TMCO4, ST20, ZFHX2, UBE2L6, GET1, SELENON, ZNF613, H1-0, ESF1, SNORA71C, PAG1, TMT1A, ADIRF, RAMAC, CBS, TOMM40, LAP3, SIN3B, CHTF18, ZNF670, OAZ3, SPIN3, ALKBH6, DMPK,
ANKRD30B, ZNF343, ARHGAP1, C12orf57, IDNK, NT5C, MTFP1, GUSBP4, TMEM120A, TOPBP1, SMIM29, KRI1, SS18L1, KCNE4, PCIF1, PGM2L1, BID, FTL, POLR3F, SLC4A1AP, CCDC15, PPP1R26, SNRPB, LOC100505666, MIR4796,
DYNLL1, CZIB, NDUFS8, MTMR4, EIF4A2, DRC10, EEF1AKMT3, ZNF788P, PLEKHG2, MIR19A, SNORA13, MIR660, ACY1, DCAF13, MRE11, PLEKHH3, CYTH2, ANKRA2, FOXN3, CHMP1A, FKBP1AP1, WDR83OS, SPATA2L, OTUB2, FGF1,
MAN2B2, C19orf44, PAF1, TTPAL, CARD8, SAXO6, THG1L, CTSK, ZSCAN29, EOLA1, LOC728554, PSMC4, KRTAP1-1, ZNF518A, RITA1, ANKRD9, PITPNC1, IL10RB, CST3, TPGS1, WHAMMP3, SLC16A6, ZFP36, ZNF454, GLOD4,
ERMARD, PNPLA6, GPAM, FAM151B, DHX40, TMSB4X, YRDC, CTPS2, MMP14, RRP7BP, HIGD2A, NDUFAF5, RIN2, CFAP300, H2AC7, MRPS21, PNPLA4, SNORD29, ZNHIT1, NUDT22, SNORA30, TDRKH, BLOC1S4, ZNF239, CHLSN,
VAMP1, ZNF667, HINFP, WBP2, BORCS7, C19orf25, TRHDE, MIR3687-1, H2AC25, THEM6, ACTL10, LURAP1, MAP2K5, SERP2, RPL36A-HNRNPH2, DBF4B, TNRC6C, GATB, CHML, RHBDL2, RPL17-C18orf32, YPEL3, TUFM, DCTPP1, EPB41L4A-AS1,
EPM2AIP1, CENATAC, ARFIP2, MIR3939, PIF1, TMEM167A, BZW1, LARP7, SURF1, PTTG3P, CITED2, ZSCAN9, FBLN5, ESR1, GMPS, TRAM1L1, MOSPD3, XBP1, TSPAN17, TMA7, CIBAR1-DT, NATD1, AADAT, APOL6, ZNF416,
PMAIP1, DMAP1, GBA1LP, SMARCD1, TAX1BP3, KAT14, CRIPT, FGGY, RARRES1, HSPB1, RPS8, EFNA4, FASN, MAPK3, H4C11, POLE, LOC100130705, GPKOW, POLE2, NUFIP1, OSGIN2, MIR4646, DYNC2I2, MXD1, SNORD108,
D2HGDH, PIDD1, MON1B, PHB2, LY6E, FOXRED2, FNDC4, FANCF, STRIP2, CLPB, SLC35F2, MCAM, RAD51B, RABAC1, TAF5, HEXD, CFAP68, CCZ1, SNORA56, CMTM8, NAT14, SHMT1, ZNF331, ATP5PF, LIG1,
ERI2, CRELD2, LINC00471, ZNF714, HOXA6, SLC22A4, ATP6V1F, MYL6, MIR18A, RUSF1, MNS1, MAB21L2, MIF, PYROXD2, ITPA, SNORD42B, SPC25, WDR70, AKR1E2, HCG11, MIR4280, NDUFA7, FKBP10, ZNF358, DAPK3,
NAP1L5, SEC16B, TMEM35B, TMED9, DRC4, PASK, FLYWCH1, RPL18A, TIMM10, COA5, PSMB6, MIR4744, LOC100288069, SAT1, UNKL, MIR3180-4, ZNF780A, SCARNA27, CD63, PEX11A, DBR1, LOC728323, KCTD11, MIR27A, DBNDD2,
RAC2, MORF4L2, HOXB2, NSUN6, SECISBP2, CEP162, SNORD59B, EAF2, DNAJC4, IL11RA, PYGO2, ZNF845, UCK1, ATP8B2, FAM50B, FSTL3, MIR3202-2, SUZ12P1, ZNF785, SNORD82, IFIT1, MLKL, PRMT5, ZNF599, ZSCAN21,
TMEM219, ESM1, ETF1, NENF, ZNF726, RPL36A, MINDY1, RALGAPA2, DHRS7B, RAB2B, ZNF527, ACTN3, NKAP, SFXN4, MIR22, COX10, RNF113A, PABPN1, DPRXP4, RNF5P1, ZNF740, MIR23A, ZC3H6, ALDOA, GTF2H2C,
SNORD64, CEP126, SCARNA15, IMPA1, EI24, ZNF573, PWAR5, SUDS3, ELP1, ATP5F1C, GMPPA, ZNF100, ZNF658, WFDC3, HACD1, IFT27, TTC38, MDH2, FUNDC1, CCDC83, PHGDH, FANCE, ZNF682, SGF29, FIGNL1,
MYBBP1A, TAS2R20, EEF1AKMT2, MED12, SNORD54, MIR503, TRIM46, SARS2, ZFP64, CYBA, CCDC7, KDM4D, YIPF2, THOC5, TYMS, KRT18, BTD, HYAL3, RPUSD1, ZNF414, MAP9, LOC81691, COA3, XAF1, ERLEC1,
TEDC2, CHST2, MIR3198-1, MRPS31, MIR570, COQ8A, B4GALT2, ING3, RAPGEF3, HROB, SHISA4, DNAJB9, ARHGEF5, ZSCAN22, PHB1, PDRG1, ABRAXAS1, GPRASP2, OTUD6B, B3GAT3, ADAM15, SANBR, MIR132, SPIN4, MIR663A,
SNORA17A, PILRB, POLR2K, C18orf54, CD68, SNORD1C, MOAP1, RUSC1, CBR1, TRMT13, HSPA1L, TYW1B, RAB4B-EGLN2, LOC100507462, NSMCE4A, ARHGAP19-SLIT1, SDF2L1, MSRB1, PIH1D1, TIMM23, PSAT1, ANKRD20A5P, ODR4, CHCHD4, CD9,
CCNE2, SNORA81, RNF25, MRTO4, KIAA1614, OGFR, CDAN1, ZNF561, COQ4, APEX1, RPAP1, TTLL1, HRAS, MVK, ASB16-AS1, LOC652276, ZNF717, BCKDHA, RPS2, TARS2, MAP3K7CL, PCDHGC3, ZNF571, ASB3, ING2,
RPL29, SLC39A11, ULBP2, MED29, RRP7A, PRR25, EXOSC5, CDK5RAP3, BLOC1S1, SNORA5B, ZNF557, ZFAND1, HYI, KLC2, SAFB2, ZNF425, CMAHP, GSTT1, ETV7, BTN2A2, SLC67A1-AS, SMIM15, RPL23A, AHSA1, CAMK1D,
PRECSIT, TMSB10, ZNF665, SLC1A4, SLC46A3, NDUFV1, SVBP, LENG1, METAP1D, LINC02913, LOC100130992, CARD8-AS1, RPA2, FES, PARP2, EID1, IVD, SCML2, MTFR2, SPATA33, TMEM250, ATAD3A, RPS5, PLOD3, TXNIP,
CYB5D1, SIGMAR1, ARMC7, SAMD11, SNORD17, MTARC2, TMEM179B, PIR-FIGF, STING1, RDH10, LRRC46, UBL7, ZNF624, SH3GLB2, ARMCX2, CIAO2B, DNAJC9, RFX5, PAQR7, ELMOD3, TBC1D7, MTX3, PIN1, MIR3944, BARX1,
TMEM161A, NAA80, DCAF11, CXCL2, HECTD3, CEP104, TAF6, MITD1, SIN3A, SGO1, POLR2H, ASAH2B, ANAPC16, ZCCHC17, NOP2, CD24, LOC389906, DENND6B, CENPI, TMEM87B, MIR17, FAHD2A, MSH2, POLR1A, SNORD110,
SPRED3, CCT6A3P, ARHGAP35, FAM86HP, SNORA27, CABLES2, CYP4V2, CYP27A1, FN3KRP, DTYMK, PCBP1, CCDC8, SNORD126, GDF15, CCDC71, ZNF547, MIR146B, RTTN, MIPEP, LOC391322, SNORA64, FPGT-TNNI3K, DIS3L, CASTOR3P, MRPL50,
GTF3C3, SMC6, RBM8A, RCN2, MAD2L1, GON7, TBC1D25, MIR3202-1, ZSWIM4, PACC1, UQCC3, USP40, LINC00273, SNORD72, SURF2, RNFT1, DLX3, ATP6V0E2, SNORD35B, SUOX, ZNF252P, STK36, FBXW9, ZNF28, ANGPTL3,
GPR108, NSMCE3, ATG4D, SCAMP3, COMMD3-BMI1, GMIP, JAGN1, FDXR, CENPH, ATP5PD, MRPL30, DTX3L, C17orf58, HARS1, MIR877, MYG1, BCAS4, ZCCHC4, ZNF443, MIR4690, SNHG32, OLFML3, PRIM1, PRMT3, MKRN3,
HLA-H, ZNF398, BNIP1, WDR31, HNRNPL, MED18, CCP110, SNF8, COL7A1, ENDOV, DGCR6L, HEMK1, DTX3, TNFRSF19, STON1, S100P, MT1X, ZNF181, THAP7-AS1, KLHDC8B, ATXN7L3, GGT5, ZNF583, MBD1, DPH1,
SLC12A9, ANKRD37, IFITM2, RPS6KB2, SSR4, P2RY11, FKBP8, MIR3648-1, NMNAT1, KAZALD1, CDC42SE1, DEPTOR, FXYD5, UNC45A, GNPDA1, SAYSD1, PEAR1, LOC653513, GNPAT, HAND2-AS1, RABEPK, KLF2, ZNF426, FRG1BP, TTC12,
EDN1, CALCOCO1, APOBEC3D, ANTKMT, PBXIP1, APAF1, PARS2, DHX38, LOC100499489, ZNF563, BCAT2, TTC28, TUBGCP6, CRISPLD2, ARL2, CWF19L2, IKBIP, DRC9, SNORD27, ALAD, MIR4700, EFCAB11, SVIP, RRP9, LRRC45,
NDUFB8, UBE2A, KRT10, MXRA7, AKIP1, ESRRA, MIR1307, TTC31, WRAP73, GP1BA, AMPD3, PLCXD1, EOLA2, SV2A, C1RL-AS1, ENKUR, S100A2, TRAPPC6B, MIR564, MRPL41, SNORD38B, ZNF397, CEP78, NFATC2IP, MRPL28,
PLSCR3, TSPAN9, TXNL4B, NPHP3-AS1, CENPQ, ASPSCR1, CSTF2, STARD8, KRTAP2-2, SDSL, ABCB8, LGALS1, FAM89A, CSTB, GMEB1, CTNNBIP1, MIR1908, ZDHHC14, DUT, MCAT, ZNF431, QTRT1, CENPM, SNORA33, DCAF15,
ZGRF1, TMEM192, EEF1DP3, DTD2, HEMK2, DUS1L, ABCA1, MIR4323, ATN1, NELFB, HNRNPH3, SELENOW, BRI3BP, SLC30A4, STRA13, SORD, STYXL1, NEURL2, SEC11C, SNORD104, GUSB, ZWINT, ZNF213, MTMR9, SLC44A2,
ACOX2, MIR320A, B4GALT3, BORCS8, NIPSNAP1, VMA22, SNORD48, TVP23C-CDRT4, TSGA10, RPL18, CALR3, PCGF6, RUNX2, TEPSIN, DLX6, PARP14, USP27X, MYBL1, UBQLN4, MIR188, POU6F1, LPCAT4, DNA2, CDIPT, ZFP14,
INO80B-WBP1, DPP3, TEX14, ZNF33A, TCEAL9, CDK20, ZNF701, MMS22L, POLRMT, SNORA61, APEX2, BCL2L12, HSPB7, TMSB15B, SLC25A19, LOC220729, DEPDC5, OXSM, TIMCC, SMPD1, BRMS1L, MSANTD3-TMEFF1, NOL12, ACOT2, TGFB3,
PDCD11, DET1, KY, DIAPH1, ARF5, UGGT2, KCNH1, PTPRCAP, ARID3A, ZFP69B, CSPG4, PGP, MIR4669, UTP14A, PIMREG, PLCD3, MAZ, CASP9, MIR4536-1, CHMP4A, S100PBP, ZNF18, SMIM8, R3HDM2, ZNF57,
CNPY4, POLL, CREG1, LRSAM1, MFSD2A, TSPAN13, H4C9, RMND5B, KCNJ14, METTL25, C4orf46, ZNF579, HFE, UBL5, DPCD, RPS27, KCNK1, FAM220A, RBIS, PPAN, BEX3, TYRO3, XRCC4, TMEM185B, SDHAF1,
NFKBIB, SAP30L, SNORA50C, SNORA51, NARF, SLC35A4, INTS2, SPEF2, RPS26, SLC2A11, TBX2, SLC71A3P, RPL19P12, UNC13B, CD320, MIR550A1, ZNF485, MIR4745, ACOT8, ZNF395, TVP23C, CYGB, ZNF266, ZNF761, MRPL10,
SAFB, ZNF142, DHCR7, GPR39, WDR19, BOLA1, HMGCL, MRPS2, SEMA4F, PLGRKT, SCARNA3, MEN1, RPL17, COPS7A, MCEE, C8orf33, SNORA70D, DCLRE1C, TSC2, TSLIG3C, PHKG2, CDCA7, OS9, LYRM9, SNRNP25,
MECR, SCO1, MIR362, SEPHS2, PMS2CL, PPP6R2, PLEKHG4, ERAP1, PUS7L, DECR2, CCDC102A, VPS45, ACAA1, ZNF585B, BRF2, ULK2, YY1AP1, PHPT1, NHERF2, ASF1B, SPC24, PET100, CROCCP3, SNUPN, CTNS,
VPS37D, BAD, TMEM53, SLC41A2, PTGS2, JMJD8, C12orf56, UBA52, ZNF765, SCARB1, OXNAD1, SLC35D4, TTC13, SCARNA17, ACADS, CCDC169, INKA1, OBSL1, LACC1, COLGALT1, MIR4762, SNORA62, SF3B4, MAT2A, EFHC1,
NAGPA, DSCC1, MIR1910, RPL23AP53, CCN2, VIPAS39, GPALPP1, SWSAP1, TMED1, ZNF438, MIR4322, RNF32, MTA3, TPMT, LOC728752, S1PR2, KRTAP2-1, SLC66A3, PPIL6, PATZ1, THEM4, SFTA1P, NEK4, LIF, ATP13A2
